lipoxin B4 biosynthetic process
Macaca mulatta, Gene Ontology annotations

The chemical reactions and pathways resulting in the formation of lipoxin B4. Lipoxin B4 is a C20 hydroxy fatty acid having (5S)-, (14R)- and (15S)-hydroxy groups as well as (6E)- (8Z)-, (10E)- and (12E)-double bonds.

Identifier: GO:2001306
Synonyms: lipoxin B4 anabolism; lipoxin B4 biosynthesis; lipoxin B4 formation; lipoxin B4 synthesis; LXB4 anabolism; LXB4 biosynthesis
Parent terms: is a unsaturated fatty acid biosynthetic process; is a long-chain fatty acid biosynthetic process; is a lipoxin biosynthetic process; is a lipoxin B4 metabolic process
Aspect: biological process
Evidence codes: IEA electronic annotation

Genes annotated directly (1):
- ALOX12 (arachidonate 12-lipoxygenase, 12S type): involved in, IEA
